# mitochondrial inner membrane

Organism: Homo sapiens
Source: Harmonizome dataset GO Cellular Component Annotations 2025
Set type: cellular component
Association: gene-cellular component associations from curated gene annotations
Measurement: association by literature curation

The inner, i.e. lumen-facing, lipid bilayer of the mitochondrial envelope. It is highly folded to form cristae. (Gene Ontology, GO_0005743)

Genes (410):
ABCB7, ABCB8, ACAD11, ACAD9, ADCK1, AFG3L2, AGK, AIFM1, AIFM3, ALAS2, ALDH18A1, AMBP, APOO, APOOL, APP, AQP8, ATAD3A, ATP5F1A, ATP5F1B, ATP5F1C, ATP5F1D, ATP5F1E, ATP5MC1, ATP5MC2, ATP5MC3,
ATP5ME, ATP5MF, ATP5MG, ATP5MGL, ATP5MJ, ATP5MK, ATP5PB, ATP5PD, ATP5PF, ATP5PO, ATPAF1, ATPAF2, AURKAIP1, BCS1L, BDH1, BOK, CABS1, CCDC51, CCNI, CDS2, CHCHD1, CHCHD3, CHCHD6, CHDH, CIBAR1,
CKMT1A, CKMT2, CLPX, CLU, COA1, COA3, COA5, COA8, COQ10A, COQ10B, COQ2, COQ3, COQ4, COQ5, COQ6, COQ7, COQ9, COX10, COX11, COX14, COX15, COX16, COX18, COX20, COX4I1,
COX4I2, COX5A, COX5B, COX6A1, COX6A2, COX6B1, COX6B2, COX6C, COX7A1, COX7A2, COX7A2L, COX7B, COX7C, COX8A, COX8C, COXFA4, CPT2, CRLS1, CYCS, CYP11A1, CYP11B1, CYP11B2, CYP1A1, CYP24A1, CYP2E1,
DELE1, DHFR2, DHODH, DLGAP3, DMAC1, DMAC2L, DNAJC15, DNAJC19, DNAJC30, ECSIT, EFHD1, ENDOG, ETFDH, EXOG, FECH, FLVCR1, FOXRED1, GADD45GIP1, GCAT, GHITM, GPD2, GRPEL1, GRPEL2, HADHA, HADHB,
HCCS, HIGD1A, HSD3B1, HSD3B2, HSPA9, HSPD1, IFI6, IMMP1L, IMMP2L, IMMT, KCNK9, KGD4, L2HGDH, LDHB, LDHD, LETM1, LGALS3, LRRK2, MAIP1, MCU, MCUB, MCUR1, MED12, MGARP, MICOS10,
MICOS13, MICU1, MICU2, MICU3, MPC1, MPC1L, MPC2, MPV17, MPV17L2, MRPL1, MRPL10, MRPL11, MRPL12, MRPL13, MRPL14, MRPL15, MRPL16, MRPL17, MRPL18, MRPL19, MRPL20, MRPL21, MRPL23, MRPL24, MRPL3,
MRPL30, MRPL32, MRPL33, MRPL34, MRPL35, MRPL36, MRPL37, MRPL38, MRPL39, MRPL4, MRPL40, MRPL41, MRPL42, MRPL43, MRPL44, MRPL45, MRPL46, MRPL47, MRPL48, MRPL49, MRPL50, MRPL51, MRPL52, MRPL53, MRPL54,
MRPL55, MRPL57, MRPL58, MRPL9, MRPS10, MRPS11, MRPS14, MRPS15, MRPS16, MRPS17, MRPS18A, MRPS18B, MRPS18C, MRPS2, MRPS21, MRPS22, MRPS23, MRPS24, MRPS25, MRPS26, MRPS27, MRPS30, MRPS31, MRPS33, MRPS34,
MRPS35, MRPS5, MRPS6, MRPS7, MRPS9, MRS2, MTFP1, MTG1, MTG2, MTLN, MYOC, NDUFA1, NDUFA10, NDUFA11, NDUFA12, NDUFA13, NDUFA2, NDUFA3, NDUFA5, NDUFA6, NDUFA7, NDUFA8, NDUFA9, NDUFAB1, NDUFAF1,
NDUFAF2, NDUFAF3, NDUFAF4, NDUFAF5, NDUFAF6, NDUFB1, NDUFB10, NDUFB11, NDUFB2, NDUFB3, NDUFB4, NDUFB5, NDUFB6, NDUFB7, NDUFB8, NDUFB9, NDUFC1, NDUFC2, NDUFS1, NDUFS2, NDUFS3, NDUFS4, NDUFS5, NDUFS6, NDUFS7,
NDUFS8, NDUFV1, NDUFV2, NDUFV3, NEU4, NME4, NME6, NNT, NOA1, OMA1, OXA1L, PAM16, PARL, PDE2A, PET100, PGAM5, PHB1, PHB2, PINK1, PLA2G4A, PLA2G4B, PLSCR3, PMPCA, PPOX, PRODH,
PRODH2, PTCD3, RCC1L, RDH13, ROMO1, RPS3, RSAD2, SCO1, SCO2, SDHA, SDHB, SDHC, SDHD, SDSL, SFXN1, SFXN2, SFXN3, SFXN4, SFXN5, SHMT2, SLC22A14, SLC25A1, SLC25A10, SLC25A11, SLC25A12,
SLC25A13, SLC25A14, SLC25A15, SLC25A16, SLC25A18, SLC25A19, SLC25A2, SLC25A20, SLC25A21, SLC25A22, SLC25A26, SLC25A27, SLC25A29, SLC25A3, SLC25A32, SLC25A38, SLC25A39, SLC25A4, SLC25A42, SLC25A47, SLC25A5, SLC25A51, SLC25A6, SLC30A2, SLC35A4,
SLC41A3, SLC8B1, SLC9B2, SMDT1, SMIM20, SPG7, SQOR, SRC, STMP1, STOML2, SURF1, TAFAZZIN, TAMM41, TIMM10, TIMM10B, TIMM13, TIMM17A, TIMM17B, TIMM21, TIMM22, TIMM23, TIMM29, TIMM44, TIMM50, TIMM9,
TIMMDC1, TMEM11, TMEM126A, TMEM126B, TMEM160, TMEM177, TMEM186, TMEM223, TMEM242, TMEM65, TMEM70, TOMM40, TPGS1, TRAP1, TRMT10B, TTC19, TYMS, UCP1, UCP2, UCP3, UQCC1, UQCC2, UQCC3, UQCC4, UQCC5,
UQCC6, UQCR10, UQCR11, UQCRB, UQCRC1, UQCRC2, UQCRFS1, UQCRH, UQCRQ, YME1L1

Link: http://amigo.geneontology.org/amigo/term/GO:0005743
